# Lymphoma, AIDS-Related

Organism: Homo sapiens
Source: Harmonizome dataset CTD Gene-Disease Associations
Set type: disease
Association: gene-disease associations by manual literature curation
Measurement: association by literature curation

Genes (23):
- CSF3 (colony stimulating factor 3)
- CSF2 (colony stimulating factor 2)
- TYMP (thymidine phosphorylase)
- TP53 (tumor protein p53)
- ABCC1 (ATP binding cassette subfamily C member 1 (ABCC1 blood group))
- THBS1 (thrombospondin 1)
- GBP1 (guanylate binding protein 1)
- TFAP2A (transcription factor AP-2 alpha)
- RRM2 (ribonucleotide reductase regulatory subunit M2)
- MT-CO2 (mitochondrially encoded cytochrome c oxidase II)
- VDR (vitamin D receptor)
- BCL2 (BCL2 apoptosis regulator)
- BTG2 (BTG anti-proliferation factor 2)
- PARP1 (poly(ADP-ribose) polymerase 1)
- FAS (Fas cell surface death receptor)
- CDKN1A (cyclin dependent kinase inhibitor 1A)
- CCL2 (C-C motif chemokine ligand 2)
- FASLG (Fas ligand)
- MCL1 (MCL1 apoptosis regulator, BCL2 family member)
- ABCG2 (ATP binding cassette subfamily G member 2 (JR blood group))
- TNFSF10 (TNF superfamily member 10)
- DCN (decorin)
- ABCB1 (ATP binding cassette subfamily B member 1)

Link: http://ctdbase.org/detail.go?type=disease&acc=MESH:D016483
